Disease: leukoencephalopathy with variable cortical brain malformations and/or hydrocephalus
Species: Xenopus laevis
Database: Alliance of Genome Resources disease annotations
Description: A lissencephaly characterized by hydrocephalus, seizures, severely delayed psychomotor development, and cobblestone changes in the cortex, more severe in the posterior region, and subcortical band heterotopia that has material basis in homozygous or compound heterozygous mutation in the LAMB1 gene on chromosome 7q31.1.
Identifier: DOID:0112230
Synonyms: COBBLESTONE LISSENCEPHALY WITHOUT MUSCULAR OR OCULAR INVOLVEMENT; LAMB1-related condition; LIS5; lissencephaly 5
Parent terms: is a lissencephaly; is a autosomal recessive disease
Evidence codes: IEA electronic annotation

Associated genes (2):
- lamb1.L (laminin subunit beta 1 L homeolog): implicated via orthology, IEA based on LAMB1 (Hsa)
- lamb1.S (laminin subunit beta 1 S homeolog): implicated via orthology, IEA based on LAMB1 (Hsa)
